# ESR1-26153859-T47D-HUMAN-BREAST-CARCINOMA

Organism: Homo sapiens
Source: Harmonizome dataset ChEA Transcription Factor Targets 2022
Set type: transcription factor
Association: target gene-transcription factor associations from low-throughput or high-throughput transcription factor functional studies
Measurement: association by data aggregation

Genes (1449):
AAAS, AAMDC, AARS2, ABCA3, ABCB9, ABCC1, ABCC11, ABCC5, ABCD4, ABCF3, ACAD9, ACBD5, ACOT2, ACOT4, ACSF2, ACTA2, ACTB, ACTL6A, ADAMTS15, ADAMTS8, ADAMTSL5, ADAT1, ADCY10, ADIPOQ, ADIRF,
ADK, ADRM1, ADSS2, AFG1L, AGAP5, AGR3, AGXT, AHNAK, AHSG, AIP, AJM1, AK7, AKAP1, AKAP8, AKNA, ALDH3B1, ALDH3B2, ALDH4A1, ALDOA, ALG3, ALKBH3, AMBP, AMDHD2, AMOTL2, AMZ1,
AMZ2, ANAPC2, ANAPC5, ANGEL1, ANK1, ANKRD11, ANKRD13B, ANKRD16, ANKRD2, ANKRD34A, ANKRD40, ANKRD46, ANO1, ANO6, ANXA6, ANXA9, AP1AR, AP2M1, AP3S2, AP4E1, AP5B1, APBB3, APLP2, APOM, APRT,
AQP11, ARFGAP2, ARFGEF2, ARFGEF3, ARFRP1, ARG2, ARHGAP17, ARHGAP22, ARHGAP24, ARHGAP27, ARHGAP35, ARHGAP40, ARHGDIA, ARHGEF1, ARHGEF10L, ARHGEF12, ARHGEF17, ARHGEF19, ARHGEF2, ARHGEF38, ARHGEF6, ARID1A, ARID5A, ARID5B, ARL14EP,
ARL5C, ARMC7, ARMH3, ARRB1, ARRDC1, ARSG, ASB2, ASH1L, ASPSCR1, ASXL1, ATAT1, ATF3, ATG101, ATOX1, ATP10A, ATP13A2, ATP1B1, ATP2A2, ATP5MC2, ATP5MC3, ATP5MG, ATP6V0A1, ATP8B2, ATXN7L1, ATXN7L3,
AVPI1, AZIN1, B4GALT7, B9D1, BABAM1, BAHD1, BANP, BARX2, BATF, BAZ1B, BBIP1, BBOF1, BCAN, BCAR3, BCAS1, BCAS4, BCDIN3D, BCL3, BCL6, BCL7B, BCL9L, BFSP1, BHLHE40, BICDL2, BLCAP,
BLNK, BMF, BMPR1A, BNIPL, BOLA1, BORCS6, BRD9, BRI3BP, BRIX1, BSCL2, BSG, C1QTNF6, C2CD4D, C5AR2, CA13, CABLES2, CABYR, CACNA1D, CACNB3, CACYBP, CADM1, CADPS2, CALCOCO2, CALD1, CAMK1,
CAMK2N2, CAMKK1, CAMKK2, CAMLG, CAPN11, CAPN8, CAPN9, CARD8, CASP7, CAST, CASTOR1, CBFA2T2, CBX1, CBX3, CCDC117, CCDC174, CCDC200, CCDC40, CCDC57, CCDC59, CCDC6, CCDC85B, CCDC86, CCDC88C, CCDC90B,
CCL15, CCN5, CCNG2, CCR3, CCR6, CCT6B, CCT7, CD14, CD209, CD34, CD46, CD55, CD63, CD82, CDC42SE1, CDCA5, CDCA7L, CDH26, CDIPT, CDK10, CDK12, CDK18, CDK4, CDK5RAP1, CDKN1A,
CDS1, CEP131, CEP135, CEP97, CFAP206, CFAP45, CFAP61, CFAP99, CHAF1B, CHCHD4, CHD3, CHD9, CHDH, CHEK1, CHKA, CHPT1, CHRAC1, CHRD, CHST14, CHST15, CIART, CIB3, CIPC, CISD1, CISD3,
CITED2, CIZ1, CKS1B, CLASP2, CLCN2, CLDN25, CLDN3, CLIC3, CLK3, CLNS1A, CLPB, CLPSL2, CLPTM1L, CLUH, CMIP, CNOT12, CNOT8, CNPY2, CNST, COASY, COBL, COG1, COG3, COL12A1, COL18A1,
COL21A1, COP1, COPS4, COPS7A, COPS9, COPZ1, COX14, COX5A, COX7A2, CPLX2, CPM, CPNE8, CPPED1, CPSF1, CPT1A, CRAMP1, CRIP2, CRKL, CRPPA, CRYAB, CSAD, CSPP1, CSRP1, CST6, CSTF3,
CTBP1, CTDSP2, CTNNB1, CTTN, CTU1, CUEDC1, CYB561, CYB561A3, CYFIP2, CYP1A1, CYP1B1, CYP27B1, CYP2R1, DAB2, DAG1, DAGLA, DAPK3, DBNDD2, DBNL, DCAF10, DCAF4, DCAF7, DCAKD, DCBLD1, DCPS,
DCUN1D5, DDAH2, DDB1, DDB2, DDHD2, DDIT3, DDX20, DDX27, DDX41, DDX46, DECR1, DHCR24, DHFR2, DHRS13, DHRS3, DHRS7B, DHX8, DICER1, DIP2C, DIXDC1, DLG5, DLGAP4, DLX4, DNAAF2, DNAH10,
DNAJA2, DNAJC5B, DNAL1, DNPEP, DNTTIP1, DOK7, DOP1B, DPAGT1, DPH7, DPM3, DPY19L4, DRAP1, DSCAML1, DSN1, DSTN, DUSP1, DUSP12, DUSP6, DVL3, DXO, DYNLRB1, E2F2, E4F1, EBAG9, ECH1,
ECI1, ECSIT, EDEM2, EDN1, EEA1, EED, EEF1AKMT2, EEIG1, EEPD1, EFNA1, EFNA5, EHBP1L1, EHF, EIF1AD, EIF2B5, EIF2S1, EIF3E, EIF4B, EIF4G1, EIF5, EIF6, ELF3, ELF5, ELMO2, ELOC,
EML1, EML3, ENC1, ENDOG, ENGASE, ENY2, EPB41L1, EPB41L4A, EPN3, EPRS1, EPS8, EPS8L2, ERBB3, ERCC1, ERGIC1, ERN1, ERO1B, ESAM, ESRP1, ESRP2, ESRRA, ETFA, ETFBKMT, ETNK2, EVPL,
EXD2, EXOSC4, EXOSC6, F10, F2, F2RL1, FA2H, FAAP100, FABP6, FADD, FAM107B, FAM110A, FAM133B, FAM43A, FBLN5, FBP1, FBRS, FBXL18, FBXL19, FBXL2, FBXL6, FBXO45, FBXW4, FCHSD2, FDXR,
FEN1, FGD3, FGF8, FHAD1, FIBP, FIS1, FLII, FLNB, FLOT1, FLYWCH1, FMN1, FNTA, FOXA1, FOXK2, FRA10AC1, FREM2, FSCN1, FTO, FUNDC1, FUT1, FUT4, FXR1, FXYD5, FYRD1, FZD2,
G2E3, GALNT10, GALNT14, GANAB, GAPDH, GAPVD1, GAS6, GATA2, GATC, GCH1, GCLM, GCOM1, GCSH, GGA1, GHDC, GLG1, GLI3, GLUL, GM2A, GNA13, GNL1, GOSR1, GOT1, GOT2, GP5,
GPATCH4, GPC6, GPI, GPR137, GPRC5C, GPRIN2, GRAMD1B, GRB7, GREB1, GRHL1, GRHL2, GRIK4, GRK2, GSDMD, GSE1, GSS, GSTP1, GSTZ1, GTF2H4, GTSF1L, GUCA2B, GZF1, H3-3A, HARS2, HDDC3,
HDGF, HERC5, HES1, HEXIM1, HHAT, HIGD2A, HK1, HM13, HMGCS2, HMGN2, HOXA3, HOXB2, HOXC10, HPN, HSD17B1, HSD17B12, HSF1, HSPA4, HSPA8, HSPB1, HUS1, HUWE1, HYPK, ICOSLG, ID1,
IDE, IDI1, IFITM10, IFRD1, IFT122, IFT81, IGF1, IGF2R, IGFBP4, IGSF9, IK, IKBKG, IL37, INAVA, INTS1, INTS3, INTS4, INTS5, IRF2BP2, IRF3, ITFG2, ITGB2, ITGB7, ITPR1, ITPRID1,
IVNS1ABP, JAKMIP1, JPH1, JPH2, JUND, JUP, KALRN, KAT6B, KAZALD1, KCNG1, KCNIP2, KCNJ1, KCNJ5, KCNN3, KCNQ5, KCTD1, KCTD11, KCTD21, KCTD3, KDM1A, KEAP1, KIAA0513, KIAA1191, KIAA1217, KIF11,
KIF21A, KIF23, KIF3B, KLC1, KLC2, KLF10, KLF6, KLHDC9, KLK13, KLRF2, KLRG1, KMT2A, KMT5A, KMT5B, KMT5C, KPNA2, KRT13, KRT15, KRT17, KRT18, KRT2, KRT23, KRT4, KRT40, KRT7,
KRT8, KRT80, KRT86, KRTAP3-1, KRTAP4-8, LAMA5, LAMB3, LAMC1, LAMTOR2, LANCL2, LARP1, LARS2, LATS1, LBHD1, LCA5L, LCN12, LDB1, LETMD1, LGALS12, LGALS8, LGR6, LHX1, LHX4, LIMA1, LLGL2,
LMNB1, LNPEP, LONP2, LPAR1, LPCAT1, LRATD2, LRP4, LRP6, LRPPRC, LRR1, LRRC31, LRRC47, LRRC58, LRRC59, LRRC8A, LSG1, LSM14A, LTBP1, LTBP2, LYPD6B, LYRM1, LYSMD1, LZTS2, MAB21L4, MACC1,
MACROD1, MAFK, MAGI3, MAL2, MAN2C1, MANEAL, MAP2K7, MAP6D1, MAPK6, MAPK8IP1, MARK2, MAT1A, MB, MBD6, MCAM, MCCC1, MCF2L2, MCRS1, MDC1, MDM2, MDM4, ME3, MED13L, MED4, MELTF,
MEN1, MESP2, METRNL, METTL9, MGP, MICAL2, MICALL2, MICOS10-NBL1, MID1, MID1IP1, MIEF2, MIEN1, MINDY1, MLEC, MLKL, MLLT6, MLPH, MPLKIP, MRM1, MROH6, MRPL21, MRPL24, MRPL3, MRPL39, MRPS10,
MRPS14, MRPS25, MRPS33, MRRF, MS4A15, MS4A4A, MSL2, MSMB, MST1R, MSX2, MTERF2, MTG2, MTMR4, MTSS1, MYNN, NAA40, NAB2, NADK2, NANP, NBN, NBPF1, NBPF15, NBR1, NCBP2AS2, NCBP3,
NCOR2, NDST1, NDST4, NDUFA11, NDUFAF1, NDUFS3, NECAB3, NEDD4L, NEK4, NEURL2, NFASC, NFE2, NFE2L1, NFIA, NFKBIA, NFKBIZ, NHLRC1, NIBAN1, NIP7, NIPSNAP2, NIT1, NKIRAS2, NLE1, NLRX1, NME1,
NMNAT2, NPEPL1, NPEPPS, NPR3, NPY4R, NQO1, NR1D1, NR1D2, NR1H3, NR1I3, NR2F2, NR4A1, NR4A3, NRAS, NSMCE2, NSUN5, NT5DC3, NTMT1, NTRK2, NUDT14, NUDT18, NUDT3, NUDT5, NUF2, NUMA1,
NUP188, NUP214, NUP93, NVL, NYX, ODF1, OGA, OLFML2A, OLIG1, OPA1, OPLAH, ORMDL3, OSBPL2, OSGIN1, OVOL1, OVOL2, OXLD1, P2RY6, PA2G4, PACC1, PADI1, PAEP, PAFAH1B2, PAGR1, PALM,
PAM, PANK3, PANX1, PAPSS2, PAQR8, PARD6B, PARL, PATJ, PCBD2, PCBP2, PCDH1, PCNX3, PCTP, PCYT1A, PCYT2, PDCD6, PDCD6IP, PDE1C, PDE4DIP, PDE8A, PDGFB, PDPR, PDRG1, PDZD7, PDZK1,
PEAK3, PEX12, PFDN5, PFKFB2, PFKM, PGAP3, PGC, PGLYRP2, PGLYRP3, PGS1, PHACTR1, PHF13, PHF8, PHPT1, PHYH, PIGP, PIGV, PIGW, PIGZ, PIH1D2, PIK3AP1, PIK3C2B, PIK3CA, PIK3R1, PIP,
PITPNM1, PKIG, PKM, PKP2, PLA2G15, PLA2G6, PLAC1, PLAGL1, PLCB3, PLCE1, PLEC, PLEKHA6, PLEKHH1, PLEKHH3, PLEKHS1, PLIN1, PLIN5, PLOD2, PLPP2, PLPP5, PLS1, PLXDC1, PLXND1, PMEPA1, PML,
PMS2, PMVK, PNKD, PNPLA3, POGK, POGLUT3, POLDIP2, POLQ, POLR2H, POLR2M, POLR3B, POLR3C, POMT1, POU2F3, PPFIBP2, PPIA, PPM1J, PPM1L, PPM1M, PPP1CC, PPP1R15B, PPP2R3C, PPP2R5B, PPP4C, PPRC1,
PRDM10, PRELID2, PRICKLE4, PRKAB2, PRKCI, PRKCZ, PROCR, PRPF31, PRPSAP1, PRR15L, PRR35, PRSS22, PSCA, PSD, PSMB3, PSMB6, PSMB7, PSMD3, PSMF1, PSPH, PTGES3L, PTK6, PTMA, PTP4A2, PTPN11,
PTPN14, PTPRCAP, PTRH1, PUM2, PWP1, PWWP2A, PXN, PYCR1, PYROXD2, QSOX1, RAB11FIP1, RAB15, RAB17, RAB30, RAB40C, RAB5B, RABIF, RAD23B, RAD52, RAD9A, RADIL, RAE1, RAF1, RALGAPB, RALGDS,
RALGPS2, RANBP2, RANGAP1, RAP1A, RARA, RARG, RASA3, RASEF, RBAK-RBAKDN, RBBP5, RBBP7, RBBP8NL, RBL1, RBL2, RBM25, RBM27, RBM39, RBM47, RBSN, RCE1, RCOR2, RCOR3, RERG, RETREG1, REV3L,
RFC4, RFESD, RFWD3, RFX2, RGL2, RGS3, RHBDF2, RHBG, RHCG, RHOBTB1, RHOD, RHPN1, RILPL1, RINT1, RIPOR1, RMND1, RNASEH2C, RND1, RNF144B, RNF168, RNF181, RNF223, RNF224, RNPEP, ROBO3,
RORC, RPH3A, RPL12, RPL17, RPL27, RPL32, RPL35, RPL36, RPL38, RPP25, RPS14, RPS20, RPS21, RPS27A, RPS3A, RPS6KA2, RPS6KA4, RPS6KB2, RPS6KL1, RPS7, RPS9, RRAS, RRP15, RRP8, RTKN,
RTRAF, RUBCN, RUFY3, RUSC1, S100A10, S100A11, S100A16, S100A2, S100A4, SACK1A, SAMD1, SAMD10, SAMD4A, SASS6, SAXO6, SCAF11, SCAMP3, SCAND1, SCARB1, SCD, SCGB1D2, SCNN1A, SCRIB, SDCCAG8, SEC11A,
SEC14L1, SEC14L2, SEC31A, SECTM1, SEH1L, SELENOK, SEMA3B, SEMA4A, SEMA4B, SEMA6C, SENP5, SEPTIN2, SEPTIN9, SERPINA1, SERPINA6, SERPINB8, SF3A3, SFI1, SGCA, SGK3, SGO1, SH2B1, SH2B3, SH3BGRL2, SH3RF2,
SHARPIN, SIAH2, SIDT2, SIK3, SIN3B, SIRT6, SLA, SLC11A2, SLC12A7, SLC16A3, SLC16A5, SLC1A5, SLC1A6, SLC20A2, SLC22A23, SLC24A3, SLC25A10, SLC25A19, SLC25A24, SLC25A25, SLC25A30, SLC25A36, SLC25A42, SLC25A45, SLC25A51,
SLC26A1, SLC26A2, SLC29A1, SLC2A4RG, SLC33A2, SLC35D4, SLC35E2B, SLC35F2, SLC39A13, SLC3A2, SLC43A3, SLC44A1, SLC45A3, SLC45A4, SLC47A1, SLC49A3, SLC4A1, SLC6A2, SLC7A6, SLC7A8, SLC9A8, SLFN5, SLITRK4, SMAD3, SMAD5,
SMARCA1, SMARCD1, SMARCD2, SMG5, SMG6, SMG8, SNAP47, SNAPC5, SNRPE, SNX1, SNX10, SNX19, SNX21, SNX4, SOAT1, SPAG17, SPAG4, SPATA2, SPATA20, SPATA2L, SPDEF, SPG11, SPG7, SPHK2, SPIRE2,
SPOP, SPOUT1, SPPL2A, SPRY2, SPSB3, SQSTM1, SRC, SRCIN1, SRGAP3, SRI, SRP68, SRRM3, SRSF3, SS18L1, SSBP3, SSH3, SSR3, SSRP1, SSTR2, ST3GAL4, ST6GALNAC1, ST6GALNAC2, STARD13, STARD3, STARD8,
STAT3, STAT6, STC2, STING1, STPG1, STRBP, STS, STX16, STXBP2, SUCLA2, SULT1A1, SURF6, SYBU, SYCP2, SYN1, SYNGR2, SYNRG, SYT15, SYT17, SYT7, SYT8, TACO1, TAF5L, TAGLN, TAGLN2,
TARBP2, TARS2, TBC1D1, TBC1D15, TBCCD1, TBL1X, TBPL1, TBX2, TBX3, TBX6, TCIRG1, TCP11L1, TDRD5, TDRKH, TEAD1, TECPR1, TECPR2, TFAP2A, TFAP2C, TFF1, TFF3, TFRC, TG, THEM5, THEM6,
THRSP, THSD4, THUMPD3, TIGD1, TIGD3, TIMM10, TIMP4, TIPARP, TJP1, TLE1, TMBIM6, TMC1, TMC6, TMED9, TMEM120B, TMEM132A, TMEM134, TMEM177, TMEM184A, TMEM223, TMEM248, TMEM250, TMEM41A, TMEM45B, TMPRSS13,
TMPRSS4, TMSB4X, TMTC2, TNFAIP1, TNFRSF25, TNK2, TNRC18P2, TNS2, TNS3, TOB1, TOGARAM2, TOP1MT, TOR1AIP1, TP53I11, TP53I13, TP53I3, TP53INP1, TPBG, TPCN1, TPD52L1, TPD52L2, TPM1, TRA2A, TRA2B, TRAF4,
TRAF6, TRDN, TRIB1, TRIL, TRIM29, TRIM41, TRIM44, TRIM55, TRIP11, TRIP4, TRIQK, TRMT2A, TROAP, TRPS1, TRUB2, TSEN2, TSFM, TSPAN4, TTC16, TTC21A, TTC36, TTC39A, TTC39C, TTPAL, TTYH3,
TUBA1B, TUBA8, TUBB4B, TUFT1, TUT1, TXNL4B, UBE2I, UBE2Q1, UBE2Z, UBP1, UBR2, UBTF, UBXN7, UCKL1, UCP2, UFC1, UMODL1, UNC13D, UNC93B1, UNKL, URM1, USP30, USP31, USP36, USP42,
VARS1, VAV3, VCPIP1, VEPH1, VGLL4, VILL, VIPR1, VIRMA, VMA12, VPS13B, VPS25, VPS26A, VPS26B, VPS26C, VPS37B, VPS37C, VPS51, VTN, VWA1, VWA3B, VWA5B2, WARS1, WBP1L, WBP4, WDR74,
WDR75, WDR76, WDR89, WFS1, WSB2, WWP1, WWTR1, XTBD1, XXYLT1, YBX2, YKT6, YLPM1, YPEL2, YTHDF1, ZBED1, ZBTB38, ZBTB40, ZBTB42, ZBTB48, ZBTB7B, ZC2HC1C, ZC3H10, ZCCHC4, ZDHHC11, ZDHHC5,
ZFAND4, ZFP36L1, ZFP36L2, ZFYVE1, ZG16B, ZGPAT, ZKSCAN2, ZKSCAN4, ZMYND8, ZNF16, ZNF177, ZNF19, ZNF202, ZNF23, ZNF24, ZNF281, ZNF302, ZNF34, ZNF341, ZNF35, ZNF366, ZNF385A, ZNF48, ZNF485, ZNF503,
ZNF513, ZNF529, ZNF552, ZNF569, ZNF579, ZNF621, ZNF623, ZNF669, ZNF696, ZNF7, ZNF707, ZNF768, ZNF778, ZNF787, ZNF837, ZNF839, ZNHIT2, ZNRF1, ZSCAN21, ZSCAN22, ZSCAN25, ZSCAN31, ZSWIM4, ZW10

Study: PMID:26153859
